GO0005070 sh3 sh2 adaptor activity
Mus musculus, miEAA, miRWalk GO mature

microRNAs (12):
mmu-let-7b-5p, mmu-miR-149-5p, mmu-miR-17-5p, mmu-miR-181a-5p, mmu-miR-19b-3p, mmu-miR-301b-3p, mmu-miR-30e-5p, mmu-miR-340-5p, mmu-miR-362-5p, mmu-miR-425-5p, mmu-miR-541-5p, mmu-miR-758-3p
